Organism: Homo sapiens
Source: Harmonizome dataset COMPARTMENTS Curated Protein Localization Evidence Scores
Set type: cellular component
Association: protein-cellular component associations by integrating evidence from manual literature curation
Measurement: association by literature curation

Genes (1):
UGT3A1

Set: udp-n-acetylglucosamine transferase complex
A multienzyme, heterooligomeric complex involved in dolichyl-linked oligosaccharide synthesis. In yeast the complex is composed of Alg7p, which catalyzes the first step (GlcNAc1-PP-Dol from dolichol-phosphate and UDP-GlcNAc), and Alg13p plus Alg14p, the catalytic and anchoring subunits respectively, which together catalyze the second step (GlcNAc2-PP-dolichol from GlcNAc1-PP-Dol and UDP-GlcNAc) of dolichyl-linked oligosaccharide synthesis. (Gene Ontology, GO_0043541)
